# meiotic spindle assembly checkpoint signaling

Organism: Saccharomyces cerevisiae S288C
Source: Gene Ontology annotations
Aspect: biological process
Evidence codes: IBA biological aspect of ancestor

A signal transduction process that contributes to a meiotic spindle assembly checkpoint, that delays the metaphase/anaphase transition of a meiotic cell cycle until the spindle is correctly assembled and chromosomes are attached to the spindle.

Genes annotated directly (1):
- MPS1 (serine/threonine/tyrosine protein kinase MPS1): involved in, IBA

Identifier: GO:0033316
Synonyms: meiotic spindle assembly checkpoint; signal transduction involved in meiotic spindle assembly checkpoint
Parent terms: is a meiotic spindle checkpoint signaling; is a spindle assembly checkpoint signaling
